Organism: Rattus norvegicus
Source: Gene Ontology annotations
Aspect: biological process
Evidence codes: ISO sequence orthology

Genes annotated directly (1):
- Tapbp (TAP binding protein): involved in, ISO

GO term: MHC class Ib protein complex assembly
The aggregation, arrangement and bonding together of a set of components to form an MHC class Ib protein complex. Class Ib here refers to non-classical class I molecules.
Identifier: GO:0002398
Parent terms: is a MHC protein complex assembly
